Organism: Xenopus tropicalis
Source: Gene Ontology annotations
Aspect: biological process
Further genes annotated only to more specific terms: 339
Evidence codes: IBA biological aspect of ancestor; IEA electronic annotation

Genes annotated directly: acts upstream of or within, IEA (5):
- pianp (PILR alpha associated neural protein)
- cd8b (CD8 subunit beta)
- vsir (V-set immunoregulatory receptor)
- LOC101735259
- csk (C-terminal Src kinase)

Genes annotated directly: involved in, IBA (7):
- card11 (caspase recruitment domain family member 11)
- card14 (caspase recruitment domain family member 14)
- card9 (caspase recruitment domain family member 9)
- inpp5d (inositol polyphosphate-5-phosphatase D)
- inppl1a (inositol polyphosphate phosphatase-like 1a)
- inppl1b (inositol polyphosphate phosphatase-like 1B)
- otud5 (OTU deubiquitinase 5)

GO term: regulation of immune response
Any process that modulates the frequency, rate or extent of the immune response, the immunological reaction of an organism to an immunogenic stimulus.
Identifier: GO:0050776
Parent terms: is a regulation of immune system process; is a regulation of response to stimulus
Regulates: regulates immune response
Child terms with annotated genes: immune response-regulating signaling pathway (143); regulation of adaptive immune response (7); regulation of type 2 immune response (2); regulation of immune response to tumor cell (2); regulation of inflammatory response to antigenic stimulus (1); regulation of humoral immune response (27); regulation of innate immune response (166); negative regulation of immune response (16); positive regulation of immune response (272); regulation of antigen receptor-mediated signaling pathway (10); regulation of Fc receptor mediated stimulatory signaling pathway (2)
